# Immune cells, Heart

Organism: Mus musculus
Source: singleCellBase
Tissue: Heart

Markers, PMID 30283141 (2):
- C1qa (complement component 1, q subcomponent, alpha polypeptide)
- H2-Eb1 (histocompatibility 2, class II antigen E beta)

Markers, PMID 30283141 (1):
C1qa

Markers, PMID 31723062 (1):
- NA

Markers, PMID 31723062 (1):
- NA

Markers, PMID 31723062 (1):
NA

Markers, PMID 31723062 (1):
NA

Markers, PMID 31723062 (1):
- NA

Markers, PMID 31723062 (1):
NA

Papers: Single-cell transcriptomics of 20 Mouse organs creates a Tabula Muris | Transcriptional heterogeneity of fibroblasts is a hallmark of the aging heart
